Organism: Homo sapiens
Source: Harmonizome dataset GO Biological Process Annotations
Set type: biological process
Association: gene-biological process associations from curated gene annotations
Measurement: association by literature curation

Genes (8):
DNAAF1, DNAAF11, DNAAF19, DNAAF4, DNAAF5, ODAD1, ODAD2, ZMYND10

Gene set: outer dynein arm assembly
The aggregation, arrangement and bonding together of a set of components to form an axonemal dynein outer arm, an outer arm structure present on the outer doublet microtubules of ciliary and flagellar axonemes. (Gene Ontology, GO_0036158)
Link: http://amigo.geneontology.org/amigo/term/GO:0036158
